GO term: 7-beta-hydroxysteroid dehydrogenase (NADP+) activity
Species: Xenopus laevis
Database: Gene Ontology annotations
Description: Catalysis of the reaction: a 7-beta-hydroxysteroid + NADP+ = a 7-oxosteroid + NADPH + H+.
Identifier: GO:0047022
Parent terms: is a steroid dehydrogenase activity, acting on the CH-OH group of donors, NAD or NADP as acceptor
Aspect: molecular function
Evidence codes: IEA electronic annotation

Genes annotated directly (2):
- hsd11b1.L (hydroxysteroid (11-beta) dehydrogenase 1 L homeolog): enables, IEA
- hsd11b1.S (hydroxysteroid (11-beta) dehydrogenase 1 S homeolog): enables, IEA
